Relations of Homo sapiens SOCS1 in curated interaction databases, through Pathway Commons

SOCS1 interacts with ABCE1 (IntAct/BioGRID) [PMID 31980649]; ABL1 (BioGRID) [PMID 22787435, 29991678]; AKAP8L (IntAct/BioGRID) [PMID 31980649]; ALK (IntAct/BioGRID) [PMID 14968112]; AMBRA1 (BioGRID) [PMID 33961781]; ARL1 (BioGRID) [PMID 29991678]; ASB3 (BioGRID) [PMID 29991678]; ATAD3A (IntAct/BioGRID) [PMID 31980649]; ATAT1 (BioGRID) [PMID 29991678]; ATM (BioGRID) [PMID 20005840, 29991678]; ATP2A2 (BioGRID) [PMID 29991678]; ATR (BioGRID) [PMID 20005840, 29991678]; AXL (BIND/BioGRID/HPRD) [PMID 12470648, 29991678]; BAG2 (IntAct/BioGRID) [PMID 31980649]; BLK (BioGRID) [PMID 31101761]; BSG (BioGRID) [PMID 29991678]; CAD (IntAct/BioGRID) [PMID 31980649]; CAND1 (BioGRID) [PMID 29991678]; CCT2 (IntAct/BioGRID) [PMID 31980649]; CCT3 (IntAct/BioGRID) [PMID 31980649]; CCT4 (IntAct/BioGRID) [PMID 31980649]; CCT5 (IntAct/BioGRID) [PMID 31980649]; CCT6A (IntAct/BioGRID) [PMID 31980649]; CCT8 (IntAct/BioGRID) [PMID 31980649]; CELSR2 (BioGRID) [PMID 33961781].
SOCS1 interacts with CLEC7A (BioGRID) [PMID 21899704, 29991678]; COMMD1 (IntAct/BioGRID/HPRD) [PMID 17183367, 29991678]; CPS1 (BioGRID) [PMID 29991678]; CRK (IntAct/BioGRID) [PMID 10022833, 25814554]; CRKL (IntAct/BioGRID) [PMID 25814554, 29991678]; CSF1 (BioGRID/HPRD) [PMID 11297560, 29991678]; CSF1R (BIND/BioGRID/HPRD) [PMID 10022833, 11297560, 29991678]; CSF2RB (BioGRID) [PMID 24086733, 29991678]; CTNNB1 (IntAct/BioGRID) [PMID 31980649]; CUEDC2 (BioGRID) [PMID 29991678]; CUL2 (IntAct/BioGRID) [PMID 19327355, 29991678]; CUL5 (BioGRID/HPRD) [PMID 11384984, 29991678]; CXCR4 (BioGRID/HPRD) [PMID 12163560, 29991678]; CYTIP (BioGRID) [PMID 23469018, 29991678]; DAB1 (BioGRID) [PMID 17974915, 29991678]; DHX29 (IntAct/BioGRID) [PMID 31980649]; DICER1 (BioGRID) [PMID 33961781]; DNAJA1 (IntAct/BioGRID) [PMID 31980649]; DPM1 (IntAct/BioGRID) [PMID 31980649]; EFTUD2 (BioGRID) [PMID 29991678]; EGFR (BioGRID/HPRD) [PMID 12070153, 22973453, 29991678]; ELOA (BioGRID/HPRD) [PMID 10051596, 11384984, 29991678]; ELOB (IntAct/BioGRID/HPRD) [PMID 10051596, 11384984, 21119685, 29991678, 31980649]; ELOC (IntAct/BioGRID/HPRD) [PMID 10051596, 11384984, 16643902, 17183367, 21119685, 22787435 and 2 more]; ERBB2 (IntAct/BioGRID) [PMID 16273093, 22973453].
SOCS1 interacts with ERBB4 (BioGRID) [PMID 22973453]; ETV6 (BioGRID) [PMID 11314018, 29991678]; FAT3 (BioGRID) [PMID 33961781]; FAT4 (BioGRID) [PMID 33961781]; FGFR3 (BioGRID) [PMID 16410555, 29991678]; FLT3 (BIND/BioGRID/HPRD) [PMID 10022833, 29991678]; FXR1 (IntAct/BioGRID) [PMID 31980649]; FYN (BIND/BioGRID/HPRD) [PMID 10022833, 29991678]; GHR (BioGRID/HPRD) [PMID 10585430]; GHRHR (BioGRID) [PMID 29991678]; GRB2 (BIND/BioGRID/HPRD) [PMID 10022833, 14551136, 29991678]; HMGB1 (BioGRID) [PMID 29991678]; HSD17B10 (BioGRID) [PMID 29991678]; HSP90AA1 (IntAct/BioGRID) [PMID 31980649]; HSP90AB1 (IntAct/BioGRID) [PMID 31980649]; HSP90AB2P (IntAct/BioGRID) [PMID 31980649]; HSP90AB3P (IntAct/BioGRID) [PMID 31980649]; HSPA1A (BioGRID) [PMID 31980649]; HSPA1B (BioGRID) [PMID 31980649]; HSPA6 (IntAct/BioGRID) [PMID 31980649]; HSPA7 (BioGRID) [PMID 31980649]; HSPA8 (IntAct/BioGRID) [PMID 31980649]; HSPB1 (IntAct/BioGRID) [PMID 31980649]; IFNAR1 (BioGRID) [PMID 21757742, 29674694]; IFNGR1 (BioGRID/HPRD) [PMID 15522878, 29991678].
SOCS1 interacts with IGF1 (BioGRID) [PMID 29991678]; IGF1R (BIND/BioGRID/HPRD) [PMID 9727029, 29991678, 32700452]; IL2RB (BioGRID/HPRD) [PMID 11133764, 29674694, 29991678]; IL7R (BioGRID) [PMID 27423467]; INSR (BIND/BioGRID/HPRD) [PMID 11342531, 15169905, 29991678]; IRF3 (BioGRID) [PMID 21079688, 29991678]; IRF7 (BioGRID) [PMID 29712772]; IRS1 (BioGRID/HPRD) [PMID 12228220, 17276034, 29991678]; IRS2 (BioGRID/HPRD) [PMID 12228220, 27507812, 29991678]; ITK (BIND/BioGRID/HPRD) [PMID 10022833, 29991678]; JAK1 (BioGRID/HPRD) [PMID 10707961, 10950967, 11133764, 19638576, 29674694, 29991678 and 1 more]; JAK2 (IntAct/BioGRID/HPRD) [PMID 9202126, 9344848, 10064597, 10421843, 10455112, 10630404 and 12 more]; JAK3 (BioGRID/HPRD) [PMID 11133764, 27144517, 29674694, 29991678, 34989544]; JOSD1 (BioGRID) [PMID 28355105]; KIT (BIND/BioGRID/HPRD) [PMID 10022833, 14707129, 29991678]; LCK (BioGRID) [PMID 21234523, 31101761]; LRRC41 (BioGRID) [PMID 29991678]; LYN (BioGRID) [PMID 31101761]; MADD (BioGRID) [PMID 33961781]; MAP3K5 (IntAct/BioGRID) [PMID 16407264, 18776134, 29991678]; MET (IntAct/BioGRID) [PMID 24728074, 25728680]; MIR924HG (BioGRID) [PMID 32831137]; MPL (BioGRID/HPRD) [PMID 10517496, 29991678]; MRPS28 (IntAct/BioGRID) [PMID 31980649]; NCK1 (BIND/BioGRID/HPRD) [PMID 10022833, 29991678].
SOCS1 interacts with NDUFA4 (IntAct/BioGRID) [PMID 31980649]; NECTIN1 (BioGRID) [PMID 28258213]; NPM1 (IntAct) [PMID 14968112]; OSBPL8 (IntAct/BioGRID) [PMID 31980649]; PDCD1 (BioGRID) [PMID 21263070, 29991678]; PDGFB (BioGRID) [PMID 29991678]; PDGFRB (BIND/HPRD) [PMID 10022833]; PFN1 (BioGRID) [PMID 29991678]; PIK3R1 (IntAct/BioGRID/HPRD) [PMID 10022833, 25814554, 29991678]; PIK3R2 (BIND/BioGRID/HPRD) [PMID 10022833, 29991678]; PIM2 (BioGRID/HPRD) [PMID 11854514, 29991678]; PPIA (BioGRID) [PMID 34606626]; PRKACB (IntAct/BioGRID) [PMID 31980649]; PRKDC (IntAct/BioGRID) [PMID 31980649]; PRPS1 (IntAct/BioGRID) [PMID 31980649]; PRPS2 (IntAct/BioGRID) [PMID 31980649]; PRPSAP1 (IntAct/BioGRID) [PMID 31980649]; PRPSAP2 (IntAct/BioGRID) [PMID 31980649]; PSME3 (IntAct/BioGRID) [PMID 31980649]; PTEN (BioGRID) [PMID 29991678]; PTK2 (BioGRID) [PMID 14517242]; PTPN11 (BioGRID) [PMID 14522994, 29991678]; PTS (BioGRID) [PMID 29991678]; RASA1 (BioGRID) [PMID 18556463, 29991678]; RBX1 (BioGRID/HPRD) [PMID 11384984, 29991678].
SOCS1 interacts with RCN2 (IntAct/BioGRID) [PMID 31980649]; RELA (IntAct/BioGRID/HPRD) [PMID 14690596, 17183367, 21084693, 29991678]; RPAP1 (BioGRID) [PMID 31980649]; RPL39 (IntAct/BioGRID) [PMID 31980649]; RPL39P5 (IntAct) [PMID 31980649]; S100B (BioGRID) [PMID 29991678]; SH3GL1 (IntAct/BioGRID) [PMID 32296183]; SLC25A1 (IntAct/BioGRID) [PMID 31980649]; SLC25A3 (IntAct/BioGRID) [PMID 31980649]; SLC25A5 (BioGRID) [PMID 29991678]; SNRPD1 (BioGRID) [PMID 29991678]; SOCS2 (BioGRID) [PMID 17898043, 29991678]; SPTBN1 (BioGRID) [PMID 33754058]; SRC (BioGRID) [PMID 31101761]; SSBP1 (BioGRID) [PMID 29991678]; SSR4 (BioGRID) [PMID 29991678]; TCP1 (IntAct/BioGRID) [PMID 31980649]; TEC (BioGRID/HPRD) [PMID 9341160, 29991678]; TEK (BIND/BioGRID/HPRD) [PMID 10022833, 29991678]; THRAP3 (BioGRID) [PMID 29991678]; TIMM50 (IntAct/BioGRID) [PMID 31980649]; TIRAP (BioGRID/HPRD) [PMID 16415872, 29991678]; TP53 (BioGRID) [PMID 20005840, 27236107, 29991678, 31101761]; TP73 (BioGRID) [PMID 31101761, 33961781]; TRAF6 (BioGRID) [PMID 26633718, 29991678].
SOCS1 interacts with TRIM14 (BioGRID) [PMID 31668806]; TRIM28 (IntAct/BioGRID) [PMID 31980649]; TRIM5 (BioGRID) [PMID 29991678]; TRIM8 (BioGRID/HPRD) [PMID 12163497, 29991678]; TRMT10C (BioGRID) [PMID 29991678]; TSFM (HPRD) [PMID 11384984]; TUBA3C (IntAct) [PMID 19327355]; TUBA3D (IntAct) [PMID 19327355]; TUBB (IntAct/BioGRID) [PMID 31980649]; TUBB4A (IntAct/BioGRID) [PMID 31980649]; TUBB4B (IntAct/BioGRID) [PMID 31980649]; TUBG1 (BioGRID) [PMID 15456882, 29991678]; TYK2 (BioGRID) [PMID 21757742, 29674694, 29991678]; USP13 (BioGRID) [PMID 33961781]; USP7 (BioGRID) [PMID 31691271]; USP9Y (BioGRID) [PMID 33961781]; VAV1 (BIND/BioGRID/HPRD) [PMID 10022833, 10747851, 29991678]; VAV2 (BIND/BioGRID/HPRD) [PMID 10022833, 29991678]; VHL (BioGRID/HPRD) [PMID 11384984, 21685897, 29991678]; WSB1 (BioGRID/HPRD) [PMID 11384984, 29991678]; YES1 (BioGRID) [PMID 31101761]; ZSWIM8 (BioGRID) [PMID 33961781].